Organism: Homo sapiens
Source: miEAA, NPInter mature

microRNAs (26):
- hsa-miR-106a-3p
- hsa-miR-106b-3p
- hsa-miR-141-3p
- hsa-miR-200a-5p
- hsa-miR-20b-3p
- hsa-miR-302a-3p
- hsa-miR-302b-3p
- hsa-miR-302d-3p
- hsa-miR-302e
- hsa-miR-371a-3p
- hsa-miR-372-3p
- hsa-miR-373-3p
- hsa-miR-384
- hsa-miR-452-3p
- hsa-miR-4676-3p
- hsa-miR-4735-5p
- hsa-miR-519d-3p
- hsa-miR-520a-5p
- hsa-miR-520b-3p
- hsa-miR-520c-3p
- hsa-miR-520d-5p
- hsa-miR-520e-3p
- hsa-miR-520f-3p
- hsa-miR-526b-3p
- hsa-miR-892c-3p
- hsa-miR-93-3p

microRNA set: NONHSAG033214
